Organism: Caenorhabditis elegans
Source: WormEnrichr library GO Biological Process AutoRIF Predicted zscore
Set type: genes predicted for the term from their co-expression with genes already linked to it

Genes (200):
cah-6, trp-2, qui-1, pll-1, fmil-1, DH11.5, ptp-3, crh-1, unc-104, clh-2, sma-9, unc-53, unc-7, hda-4, grk-1, eat-4, lin-59, rbf-1, daf-5, cha-1, unc-9, ptl-1, nlp-8, dkf-2, bug-1,
unc-103, R04E5.8, nrsn-1, mef-2, pkc-1, egl-19, rab-3, clip-1, T12A7.2, seb-3, ubc-17, kin-1, kcnl-1, avr-14, unc-1, ckr-2, M03C11.1, tyra-3, daf-4, gar-2, dgk-3, nhr-1, nrx-1, nca-2, tag-180,
ceh-14, glb-24, unc-10, dgk-5, daf-3, tank-1, ccb-1, unc-13, mfsd-6, kvs-3, unc-17, syd-1, frm-7, C03H5.6, frm-1, lin-14, nep-26, aat-5, T28D6.5, unc-26, ist-1, egl-2, rimb-1, ida-1, unc-16,
glc-3, T28B11.1, nhr-4, jip-1, F28C1.3, nlg-1, F32B5.7, rgs-6, mgl-2, unc-2, egl-10, gpa-7, glb-25, pdfr-1, F20D6.8, mgl-3, gar-1, pde-3, pde-4, pac-1, zfh-2, ndrr-2, gfrl-1, M02E1.1, nhl-3,
gpa-3, frm-3, marc-5, H10E21.5, lgc-39, shl-1, plc-1, prhg-1, tbc-8, ncx-4, cfi-1, cab-1, unc-51, Y43F8C.3, ckk-1, camt-1, Y54G2A.26, wdfy-3, pitp-1, cpna-5, ilcr-1, rpy-1, H01G02.3, F19C6.3, pcdr-1,
sipa-1, unc-41, W05H12.1, unc-34, gpb-1, npr-10, mpz-1, cdka-1, gpcp-1, klu-1, unc-73, rbc-1, grk-2, tom-1, dop-5, unc-77, dop-6, dmsr-1, olrn-1, lgc-56, gbb-1, tmc-1, glt-4, Y105C5A.15, dmsr-8,
tpa-1, unc-18, twk-2, dyn-1, nanp-1, K05F1.6, pef-1, clp-4, jnk-1, dop-2, sulp-1, nhr-88, trp-1, F21D12.3, unc-79, nssp-70, ipla-2, cpna-4, inx-1, unc-80, snt-3, F54G2.1, mig-38, hif-1, tps-1,
zfp-1, nhr-6, dgk-1, T04C9.1, pde-1, K09F5.6, nep-11, mec-4, hlh-30, vhp-1, trk-1, F10E7.9, aex-3, rga-6, gnrr-4, dlk-1, amt-3, ZC581.9, unc-31, xbx-5, frm-8, nhr-157, abts-3, cest-19, Y53F4B.12

Gene list: regulation of ovulation (GO:0060278)
